Disease: ADULT syndrome
Species: Rattus norvegicus
Database: Alliance of Genome Resources disease annotations
Description: A syndrome that is characterized by light pigmentation with excessive freckling, sparse hair involving the scalp and axilla, lacrimal duct stenosis or atresia, onychodysplasia, hypodontia or early loss of permanent teeth, athelia or hypoplastic nipples, and breast hypoplasia, has material basis in heterozygous mutation in the TP63 gene on chromosome 3q28.
Identifier: DOID:0050601
Synonyms: acro-dermato-ungual-lacrimal-tooth syndrome; pigment anomaly ectrodactyly hypodontia; propping Zerres syndrome
Parent terms: is a tooth agenesis; is a autosomal dominant disease; is a pigmentation disease; is a lacrimal duct obstruction; is a ectodermal dysplasia; is a Malformed Nails; is a Congenital Limb Deformities
Evidence codes: IEA electronic annotation

Associated genes (1):
- Tp63 (tumor protein p63): implicated via orthology, IEA based on TP63 (Hsa)
